Organism: Homo sapiens
Source: Rat Genome Database disease ontology annotations
Further genes annotated only to more specific terms: 545
Evidence codes: IDA direct assay; IEP expression pattern; IMP mutant phenotype; ISO sequence orthology

Genes annotated directly (53):
- ABCG2 (ATP binding cassette subfamily G member 2 (JR blood group)): ISO PMID:12819005
- ACTA2 (actin alpha 2, smooth muscle): ISO PMID:24204762
- ADRB2 (adrenoceptor beta 2): ISO PMID:8855951
- ATP5F1A (ATP synthase F1 subunit alpha): ISO PMID:25772430
- ATP5F1B (ATP synthase F1 subunit beta): ISO PMID:25772430
- ATP5PF (ATP synthase peripheral stalk subunit F6): ISO PMID:25772430
- CCR5 (C-C motif chemokine receptor 5): ISO PMID:24205332
- CFTR (CF transmembrane conductance regulator): treatment, IMP PMID:29415998
- CSF3 (colony stimulating factor 3): treatment, IDA PMID:8864679
- CYP1A2 (cytochrome P450 family 1 subfamily A member 2): ISO PMID:26590097
- CYP2E1 (cytochrome P450 family 2 subfamily E member 1): treatment, ISO PMID:24963944
- ENPP2 (ectonucleotide pyrophosphatase/phosphodiesterase 2): ISO PMID:17850827
- F3 (coagulation factor III, tissue factor): treatment, ISO PMID:27923687
- FAS (Fas cell surface death receptor): treatment, ISO PMID:30737368
- FASLG (Fas ligand): treatment, ISO PMID:11698468
- FBN1 (fibrillin 1): ISO PMID:24359594
- FGG (fibrinogen gamma chain): ISO PMID:26314240
- FN1 (fibronectin 1): ISO PMID:7806580
- G6PD (glucose-6-phosphate dehydrogenase): treatment, ISO PMID:20950607
- GCK (glucokinase): ISO PMID:22884880
- GCLC (glutamate-cysteine ligase catalytic subunit): treatment, ISO PMID:24944771
- GCLM (glutamate-cysteine ligase modifier subunit): ISO PMID:24944771
- GFER: ISO PMID:24880092
- GPX1 (glutathione peroxidase 1): treatment, ISO PMID:23750655
- GSR (glutathione-disulfide reductase): ISO PMID:22120977
- GSTA4 (glutathione S-transferase alpha 4): ISO PMID:23159886
- HGF (hepatocyte growth factor): treatment, IDA PMID:16246197
- HNF1A (HNF1 homeobox A): susceptibility, IEP PMID:26857093
- HSPB1 (heat shock protein family B (small) member 1): ISO PMID:22417648
- ICAM1 (intercellular adhesion molecule 1): treatment, ISO PMID:26586701
- IL18 (interleukin 18): ISO PMID:21106643; ISO PMID:24412291
- IL6 (interleukin 6): ISO PMID:16549690 | treatment, ISO PMID:27109160; ISO PMID:28358702
- JAK2 (Janus kinase 2): treatment, ISO PMID:24161994
- KRT18 (keratin 18): susceptibility, IMP PMID:24463813
- KRT8 (keratin 8): susceptibility, IMP PMID:16818723
- MDH1 (malate dehydrogenase 1): treatment, ISO PMID:24919044
- MIR122 (microRNA 122): severity, IEP PMID:24086271
- MIR155 (microRNA 155): treatment, ISO PMID:30218645
- MIR223 (microRNA 223): treatment, ISO PMID:26598234
- MMP9 (matrix metallopeptidase 9): ISO PMID:10933221
- MYC (MYC proto-oncogene, bHLH transcription factor): ISO PMID:21986297
- MYD88 (MYD88 innate immune signal transduction adaptor): disease progression, ISO PMID:30770929
- NPM1 (nucleophosmin 1): disease progression, ISO PMID:14635188
- NUDT1 (nudix hydrolase 1): ISO PMID:9547863
- PCNA (proliferating cell nuclear antigen): ISO PMID:7906221
- PDGFB (platelet derived growth factor subunit B): ISO PMID:8119696
- SIRT1 (sirtuin 1): treatment, ISO PMID:25004063
- ST6GAL1 (ST6 beta-galactoside alpha-2,6-sialyltransferase 1): ISO PMID:19046688
- STAT3 (signal transducer and activator of transcription 3): treatment, ISO PMID:24161994
- TFPI (tissue factor pathway inhibitor): treatment, IDA PMID:10216139
- TLR4 (toll like receptor 4): severity, ISO PMID:18436016
- TLR9 (toll like receptor 9): severity, ISO PMID:20577143; ISO PMID:26361210
- TNF (tumor necrosis factor): treatment, ISO PMID:28358702

Disease: Liver Injury
Damage to any part of the liver caused by physical, chemical, or biological agents which characteristically elicit inflammatory reaction
Identifier: DOID:9008691
Parent terms: is a liver disease
Child terms with annotated genes: Liver Reperfusion Injury (119); Chemical and Drug Induced Liver Injury (507)
